# NCIH510

Organism: Homo sapiens
Source: Harmonizome dataset CCLE Cell Line Gene Expression Profiles
Set type: cell line
Association: gene-cell line associations by differential expression of gene across cell lines
Measurement: gene expression by microarray

Small cell lung cancer cell line. (BRENDA Tissue and Enzyme Source Ontology, BTO_0003023)

High expression (509):
SNIP1, COQ7, SYT17, EPHA10, TRAPPC3, DPH2, CCDC24, SPEN-AS1, RNF186, MYCL, MANEAL, DNAJC10, MEAF6, ENY2, ARHGEF19, LUZP4, MRPL20, CENPS, YRDC, GNL2, KNOP1, PRKRA, SLC36A4, LFNG, PARK7,
NUDCD1, SCRN3, DMAP1, TET1, SLC35E2A, SZT2, SSU72, MTF1, UBE2J2, DOK6, LOC100507353, SDF4, B3GALT6, C1orf122, DNALI1, FBLN7, PCDH17, ERI3, SMIM12, ATP6V0B, CERS4, PTH2R, AGO3, EXOSC10, NDUFS5,
PPIE, DMC1, CDCA8, LZIC, MAGEF1, OTUD6B, TMEM125, LRRIQ3, ZMYM6, GRP, HHATL, HEYL, DIS3L2, CIROZ, ZNF396, AKIRIN1, ADPRS, UBQLNL, PSMD1, AURKAIP1, UTP11, EFHC1, CFAP418, TRIT1, SLC25A33,
NPFFR2, INTS8, CCNL2, MUCL1, PHF8, RRAGC, ERCC6L2-AS1, CIRSR, TBX10, NEUROG3, OR51E1, CXCL13, SMC2, MTOR, MCM8, MAD2L2, PRAC2, NPAS4, LOC100506473, C1orf159, KDM4A, CNKSR3, AGO1, MACF1, TPTE,
HPCAL4, TARDBP, PABPC5, RBM12B-AS1, KIF19, CEL, GRIN3A, AIRIM, OR51E2, MAEL, ATP5MC3, UQCC2, NPTX1, SEC11C, LINC02145, BRDT, CSNK1A1P1, DNAJC11, ZMYM1, PEX39, ENOPH1, UBIAD1, CHD6, EBNA1BP2, DIABLO,
DTNA, ANKRD65, LOC100130700, LOC151121, RBM46, SFTA3, LHFPL1, CCNE2, PHF20L1, PEX14, ZNF397, SPMAP2, HFM1, GOLGA7B, TBC1D22A, BBIP1, MEP1B, INTS11, NNAT, HEATR6, LRP12, IPO13, NUP35, ATPSCKMT, INO80E,
CROCCP3, RNF183, SRM, CECR2, HOXD4, PAX9, NTHL1, RPL22, DYDC2, RPRD1A, KCNF1, LOC100506405, ZNF407, CACNA1A, NT5C1A, LOC283914, RNF34, LHFPL5, SAXO5, PANK4, SF3A3, ADAMTSL2, MRPS26, LOC148413, TOX3,
ZNF706, KNTC1, HEATR3, AASDH, KAT8, CRB2, FAM227B, ZZZ3, ADARB2-AS1, ENO1, ASXL3, OSCP1, B4GALT2, PUSL1, ZNF334, ENO1-AS1, NAALADL1, ZNF713, RBM12B, KLC1, CDC7, LINC00526, C1orf216, NKX2-1, DLGAP3,
UBR3, RLN1, ARL9, PPP3R2, POLR2B, RASL11B, KCNC2, ZNF326, TCERG1L, SFTPB, SFRP5, LIFR, ABCC8, IP6K3, CDC42, DISP1, DCLRE1A, NUDT14, FAT3, MSH2, CA6, CASP9, C1QL1, FAM3B, PLN,
SLC7A14, KCNK17, ZFP42, HCN4, TMEM132D, DCAF4L2, OPRK1, EXOC3-AS1, HMGB3, DDOST, DBH-AS1, GSTA4, MED8, DLL3, B3GNT5, DDC, DRD1, ACAP3, KLK12, RNASEH1, TMEM67, RGL3, ZNF271P, GNB1, CACNA2D2,
RPF1, BMP8A, TRIP13, HS2ST1, STK40, CRHR1, DCAF12L2, TCP10L, LINC00242, AVIL, DEUP1, AACS, EMC10, SP3, GRIN2C, FAM241B, TBXT, HS3ST4, ESPN, BHMT, HECTD4, KIAA2013, CNGB1, MED27, SSB,
MAPRE2, POU6F2, CALCA, KCNH5, LOC440173, SIX6, MPHOSPH9, MDH1B, CRISP2, RUFY3, ALMS1, SSX1, DPP10, TMEM61, CCR8, ADAM33, PTBP2, ASTN1, ADAMTS18, CIMAP3, FGF12, NELL1, MICOS10, FRMD3, CACNA1E,
LOC441204, JAKMIP2, SYT7, CAMK1D, ACOT7, UCP3, HAT1, PCSK1, HAPLN1, DBH, PCP4, FIMP1, SBK1, ZFP69, PRR18, LCN15, LOC100130264, LRRC10B, ATAD3A, NSG2, PTPRT, CALHM1, AK7, SCN2A, CBLN1,
KIF1A, KCNH6, SEZ6L2, NPC1L1, THAP4, MPL, ICMT, FKBP7, NEB, CLCNKB, LOC100129617, PRMT8, PIGM, CDKL2, MAGEE1, RELCH, IGSF21, PSMB2, RERE, TBX5, MRPS15, IQCK, LDAH, RBMXL1, CX3CR1,
SLCO6A1, LOC284648, MFSD2A, MAF, ASCL1, GINS2, NANOS2, RALGPS1, CA10, ATRN, TIGD3, BOLA3-DT, EFCAB7, RAB3IP, RABGGTB, MAGEA8, GPR153, LRRC75A, NINL, PRDM5, SMC3, DHX40, GPR173, LOC100652972, BTBD8,
GPC3, FBXL15, POU4F2, NOL4, PER3, CHST1, TNFRSF25, LOC143188, NAXE, KCNE1, GLT1D1, GRM8, LCMT1, SH3GLB1, ST8SIA3, FBXO21, FASTKD5, RANBP3, EPOR, ACRV1, CAMTA1, SYT4, PEX10, RIBC2, CTPS1,
CDH7, THAP3, CALML3, PLEKHA3, LOC100506851, CCP110, TRAPPC8, SCG3, PLEKHG4B, NR0B2, SLITRK6, FBXO9, EDRF1, GADD45G, BTBD17, CCT6A, LOC728613, ZNF750, CBLN2, CRTAC1, ZDHHC15, NDUFAF6, CDC20, CARD18, LOC554206,
HS3ST2, COTL1, PRRT3, ODF2L, DISP3, HNRNPR, CCDC40, PPT1, CCKBR, OLA1, MTERF3, OR12D2, PDE6A, UPF3B, SSX5, PRIM2, DENR, LOC100506098, ELP2, SALL3, SPMIP6, ATOH7, ENPP4, FAAP20, NEURL1,
DYNC1H1, KRT24, SSX2IP, LOC100507351, FYB2, GZF1, UBE4B, RALYL, GABRG3, IGSF9, HMGB3P1, PABPC4, ST6GAL2, CELF4, ZFP69B, HABP2, ACSS3, USP33, CDK5RAP3, PACRG, PNPLA7, FBXO42, OR51B2, NRTN, GABRG1,
LRATD1, PRAC1, POMT2, TCF12, NEK8, UBE2T, ENAM, SCIN, SVBP, EBF4, PSMD11, KCNK9, SLC39A12, DNAJC16, GUCY1B2, FAM161A, KIF26A, SCGN, IL23A, INSM1, GKAP1, SLCO1A2, PLXNA2, HTR2B, PCDH8,
SCN11A, CD207, MARCHF11, LRRCC1, ULK4, CLSPN, SST, LINC00471, OPCML

Low expression (287):
ELP4, HAPSTR1, ARFGAP2, HOMEZ, TIPE1, PIK3CB, KRT34, UBE2H, INPP5A, NINJ2, ZNF408, XPNPEP1, LINC02878, SMPD2, WASHC5, CDK20, CBFA2T3, ZFAND2A, OSTM1, SLC39A13, SEC23A, DGCR5, AMBRA1, GATAD2A, TLN1,
LSM11, ISLR2, DNAJC13, RAB7A, KRCC1, NDUFS3, VAPA, AAA1, PFKFB3, SLC22A13, COMP, IFNB1, APOBEC1, HDC, WDR26, ZFP41, FAM170A, COL6A5, CYYR1, CCDC43, MAP4, GPALPP1, SPACA1, SMURF1, CXorf65,
TMEM41A, ETFB, FXYD5, BET1L, AKAP11, NXN, ZC3H3, PPDPF, FAM114A2, UFM1, ARHGAP1, RINT1, GET4, MAT2B, SNX3, FOLR1, DERL1, NPHS2, ZDHHC7, NADK2, ATP10A, TMEM121, HMG20A, PIP5K1C, CDC23,
MRGBP, LOC1720, ADSS2, AZU1, ATP1B3, ABCA6, LOC100507389, POLR1F, COMMD6, ETHE1, SNUPN, TRAV40, OPTC, LOC145694, CES2, SIPA1, NAB2, LRIT1, MMRN1, MED15, NSMAF, SREK1IP1, MECR, IL9, SEC63,
TMEM14C, ASB7, FNDC3A, WFDC6, SMU1, OR1G1, KBTBD4, CCR7, PTP4A2, CAT, ZRANB2-AS1, FAM9C, CLTB, GALNT17, TBC1D23, FCHSD1, FAHD2A, JCAD, ERF, IL33, CRYGB, IFFO2, LVRN, C4orf33, USP25,
LOC284080, SCGB2B2, KPNA6, PTPN9, DEDD, SLMAP, TRPA1, PIANP, FAM221B, PEX16, SUCLA2, ANXA2P3, NEBL, LARP1, SHFL, SFT2D1, RPAP1, WFDC12, WDR93, TXLNA, SYT15, SPATA22, DIAPH1, TIGD4, CLN5,
PCDHA6, KRTAP2-2, GMEB1, EIF2S2, EBF1, CEP57L1, RPF2, CPB1, PHTF2, DNAAF5, CLINT1, MRPL13, MC1R, DEFB125, NUDT2, ZNF217, ATXN1, H2BC3, RIC8A, TBX1, THEM6, NHLRC3, GZMB, SCAMP4, CCR3,
SEC24A, NKAIN3, CLK4, DCAF6, ITPRIP, TCF25, ELOVL2, JAK2, SSR1, CRKL, GSTK1, TRAM1, MGAT1, FOXJ2, RPUSD3, KRT9, TMEM272, KRT32, IFNGR1, SLC4A2, TBXAS1, OCEL1, LY6E, DEFB123, PSKH1,
LAMB4, RAP2C, ZNHIT1, SLC26A6, DCDC1, VWA8, TCN1, CCDC117, UBR1, ISY1, ZNF628, CELF1, ADPGK, PSMC3, GH2, ZNF106, MIDN, ATOSB, LOC100506374, GRINA, TRIM48, ZNF391, LINC01963, IKBIP, NAA60,
ZNF746, PPP1R15A, ASL, TPT1, TNFRSF10B, RPUSD1, ZFPM1, UTRN, CD2, PXK, PHF2P1, JRK, IGLV2-14, LGALS13, SHISA5, STAM2, BTBD1, EPB41L2, MR1, SCLT1, SPATA31G1, LRCH1, SPRY3, LMNB2, RIC1,
MMADHC, GFER, OGFOD1, FAM53C, H2AC4, TNFRSF9, CLEC2L, STX16, ATG12, ZCCHC9, ETFA, ARL6IP5, RNF39, METTL21C, SNX19, PEAK1, GSPT1, ZSCAN25, UBAP1, ZNF558, RGS1, SSH1, PAPOLB, RB1, SH3KBP1,
DOT1L, IK, KRTAP4-5, TDRD3, KIAA1191, CSN2, NCOA4, TOR1AIP2, FAP, GLS, GADD45B, MOB3A
